Impulsive character (finding)
Homo sapiens, DisGeNET, all sources

UMLS: C0564567
Class: Mental or Behavioral Dysfunction

Score 0.1 to 0.3 (2):
SLC6A4 BAG3

Score below 0.1, mostly text-mined (50):
MAOA, DRD2, DRD4, SLC6A3, COMT, GABRA2, HTR2A, TPH1, AR, DRD3, LOC110806262, ALB, CDH13, CHRM2, CRP, DBH, EPHB2, F2R, GABRA6, GAD1, GRIK2, GRIN2B, HTR1B, HTR2B, HTR2C,
IL1A, KRT7, LTBP3, MARCKS, MAOB, NOS1, PDGFB, PPM1G, PRL, BRD2, RNH1, SHBG, SLC6A2, SNCA, TAL1, TERC, THAS, SIRPB1, SCLY, RIN2, KCNK15, LHPP, TPH2, OSR1, STIN2-VNTR
